Organism: Canis lupus familiaris
Source: Gene Ontology annotations
Aspect: molecular function
Evidence codes: IEA electronic annotation

Genes annotated directly (1):
- NPL: enables, IEA

GO term: N-acetylneuraminate lyase activity
Catalysis of the reaction: N-acetylneuraminate = N-acetyl-D-mannosamine + pyruvate.
Identifier: GO:0008747
Parent terms: is a oxo-acid-lyase activity
